Gene list: Phenyloplast
Species: Homo sapiens
Database: Harmonizome dataset COMPARTMENTS Text-mining Protein Localization Evidence Scores 2025
Link: http://amigo.geneontology.org/amigo/term/GO:0062116
Set type: cellular component
Association: protein-cellular component associations from automated text-mining of biomedical literature
Measurement: association by text-mining

Genes (28):
PRH1, PRH2, P4HTM, DET1, MSMB, TIMM17A, UGP2, SLC25A1, PREB, VDAC2, CENPV, CUL4B, IGF2BP3, TKT, CUL4A, GLIS3, SP3, SLC35A2, DDB1, CRY1, LAP3, ABCG1, CHD7, HSPA1B, LOC102724560,
VCP, IDH2, IDH1
